Disease: tubulinopathy
Species: Homo sapiens
Database: Alliance of Genome Resources disease annotations
Description: A congenital nervous system abnormality characterized by complex cortical malformations including in most cases dysmorphic basal ganglia that has material basis in mutation in one or more of the tubulin genes.
Identifier: DOID:0112227
Parent terms: is a autosomal genetic disease; is a congenital nervous system abnormality
Evidence codes: IEA electronic annotation

Associated genes (11):
- TUBA1A (tubulin alpha 1a): implicated via orthology, IEA based on Tuba1a (Mmu)
- TUBB (tubulin beta class I): implicated via orthology, IEA based on TUB2 (Sce)
- TUBB1 (tubulin beta 1 class VI): implicated via orthology, IEA based on TUB2 (Sce)
- TUBB2A (tubulin beta 2A class IIa): implicated via orthology, IEA based on TUB2 (Sce)
- TUBB2B (tubulin beta 2B class IIb): implicated via orthology, IEA based on TUB2 (Sce)
- TUBB3 (tubulin beta 3 class III): implicated via orthology, IEA based on TUB2 (Sce)
- TUBB4A (tubulin beta 4A class IVa): implicated via orthology, IEA based on TUB2 (Sce)
- TUBB4B (tubulin beta 4B class IVb): implicated via orthology, IEA based on TUB2 (Sce)
- TUBB6 (tubulin beta 6 class V): implicated via orthology, IEA based on TUB2 (Sce)
- TUBB8 (tubulin beta 8 class VIII): implicated via orthology, IEA based on TUB2 (Sce)
- TUBB8B (tubulin beta 8B): implicated via orthology, IEA based on TUB2 (Sce)
